# ZNF827

Organism: Homo sapiens
Source: miEAA, NPInter mature

microRNAs (7):
hsa-miR-429, hsa-miR-200b-5p, hsa-miR-200c-3p, hsa-miR-16-1-3p, hsa-miR-665, hsa-miR-182-3p, hsa-miR-1197
